PD230659
Homo sapiens, Probes & Drugs

Targets (13):
- BLM (BLM RecQ like helicase): biochemical pActivity 4.6
- MCL1 (MCL1 apoptosis regulator, BCL2 family member): biochemical pActivity 5.79
- POLB (DNA polymerase beta): biochemical pActivity 4.65
- RORC (RAR related orphan receptor C): biochemical pActivity 4.45
- HTT (huntingtin): biochemical pActivity 4.45
- MEN1 (menin 1): biochemical pActivity 4.72
- SKA: biochemical pActivity 5.57
- NPSR1 (neuropeptide S receptor 1): biochemical pActivity 5.5
- TDP1 (tyrosyl-DNA phosphodiesterase 1): biochemical pActivity 4.3
- MAPT (microtubule associated protein tau): biochemical pActivity 4.7
- RECQL (RecQ like helicase): biochemical pActivity 4.45
- GAA (alpha glucosidase): biochemical pActivity 4.25
- KMT2A (lysine methyltransferase 2A): biochemical pActivity 4.72
